microRNA set: chromatin insulator sequence binding (GO:0043035)
Species: Homo sapiens
Database: miEAA, GO Annotations indirect mature

microRNAs (187):
hsa-let-7b-5p, hsa-let-7f-2-3p, hsa-miR-101-3p, hsa-miR-1182, hsa-miR-1185-1-3p, hsa-miR-1185-2-3p, hsa-miR-1229-3p, hsa-miR-1233-5p, hsa-miR-1249-5p, hsa-miR-1251-5p, hsa-miR-1257, hsa-miR-1269a, hsa-miR-1269b, hsa-miR-1273c, hsa-miR-1287-3p, hsa-miR-1303, hsa-miR-1304-3p, hsa-miR-1305, hsa-miR-130b-5p, hsa-miR-1322, hsa-miR-142-3p, hsa-miR-144-3p, hsa-miR-149-5p, hsa-miR-15a-5p, hsa-miR-16-1-3p,
hsa-miR-16-2-3p, hsa-miR-181a-2-3p, hsa-miR-192-5p, hsa-miR-193a-5p, hsa-miR-195-3p, hsa-miR-197-3p, hsa-miR-1976, hsa-miR-215-5p, hsa-miR-216a-5p, hsa-miR-218-5p, hsa-miR-221-3p, hsa-miR-2392, hsa-miR-24-3p, hsa-miR-2467-3p, hsa-miR-26b-5p, hsa-miR-27a-3p, hsa-miR-27b-3p, hsa-miR-297, hsa-miR-3119, hsa-miR-3120-5p, hsa-miR-3140-3p, hsa-miR-3149, hsa-miR-3158-5p, hsa-miR-3160-3p, hsa-miR-3180,
hsa-miR-3180-3p, hsa-miR-3195, hsa-miR-3196, hsa-miR-3202, hsa-miR-320a-3p, hsa-miR-329-5p, hsa-miR-335-3p, hsa-miR-33a-3p, hsa-miR-3662, hsa-miR-3665, hsa-miR-3672, hsa-miR-3678-3p, hsa-miR-3683, hsa-miR-3691-5p, hsa-miR-3692-3p, hsa-miR-376b-5p, hsa-miR-376c-5p, hsa-miR-377-5p, hsa-miR-3911, hsa-miR-3936, hsa-miR-409-3p, hsa-miR-411-5p, hsa-miR-4257, hsa-miR-4268, hsa-miR-4271,
hsa-miR-4307, hsa-miR-4326, hsa-miR-4436b-5p, hsa-miR-4456, hsa-miR-4487, hsa-miR-4499, hsa-miR-4501, hsa-miR-4521, hsa-miR-4524a-3p, hsa-miR-4524b-3p, hsa-miR-4529-3p, hsa-miR-4534, hsa-miR-455-3p, hsa-miR-4676-5p, hsa-miR-4721, hsa-miR-4725-3p, hsa-miR-4733-3p, hsa-miR-4735-5p, hsa-miR-4736, hsa-miR-4747-5p, hsa-miR-4752, hsa-miR-4753-3p, hsa-miR-4772-3p, hsa-miR-4775, hsa-miR-4787-3p,
hsa-miR-4798-5p, hsa-miR-4802-5p, hsa-miR-483-5p, hsa-miR-484, hsa-miR-486-3p, hsa-miR-5009-5p, hsa-miR-5088-3p, hsa-miR-5088-5p, hsa-miR-509-3p, hsa-miR-5196-5p, hsa-miR-548a-5p, hsa-miR-548ab, hsa-miR-548ad-5p, hsa-miR-548ae-5p, hsa-miR-548ak, hsa-miR-548am-5p, hsa-miR-548ap-5p, hsa-miR-548aq-5p, hsa-miR-548ar-5p, hsa-miR-548as-5p, hsa-miR-548au-5p, hsa-miR-548av-5p, hsa-miR-548ay-5p, hsa-miR-548b-5p, hsa-miR-548bb-5p,
hsa-miR-548c-5p, hsa-miR-548d-5p, hsa-miR-548h-5p, hsa-miR-548i, hsa-miR-548j-5p, hsa-miR-548k, hsa-miR-548l, hsa-miR-548m, hsa-miR-548o-5p, hsa-miR-548w, hsa-miR-548y, hsa-miR-551b-5p, hsa-miR-558, hsa-miR-559, hsa-miR-567, hsa-miR-575, hsa-miR-590-3p, hsa-miR-6086, hsa-miR-615-3p, hsa-miR-628-3p, hsa-miR-636, hsa-miR-6499-3p, hsa-miR-6505-3p, hsa-miR-6509-3p, hsa-miR-6515-5p,
hsa-miR-6516-5p, hsa-miR-6721-5p, hsa-miR-6731-5p, hsa-miR-6736-3p, hsa-miR-6740-5p, hsa-miR-675-3p, hsa-miR-6760-5p, hsa-miR-6778-5p, hsa-miR-6780b-5p, hsa-miR-6782-3p, hsa-miR-6783-5p, hsa-miR-6787-3p, hsa-miR-6797-5p, hsa-miR-6805-5p, hsa-miR-6809-3p, hsa-miR-6815-3p, hsa-miR-6816-5p, hsa-miR-6822-3p, hsa-miR-6823-5p, hsa-miR-6832-5p, hsa-miR-6858-3p, hsa-miR-6864-3p, hsa-miR-6888-3p, hsa-miR-6890-3p, hsa-miR-7515,
hsa-miR-8054, hsa-miR-8056, hsa-miR-8058, hsa-miR-8082, hsa-miR-8085, hsa-miR-8088, hsa-miR-8485, hsa-miR-873-3p, hsa-miR-891a-3p, hsa-miR-92a-3p, hsa-miR-942-5p, hsa-miR-98-5p
